Organism: Homo sapiens
Source: DSigDB
Evidence: text mining of abstracts

Genes named with it (2):
- DDT (D-dopachrome tautomerase): PMID 20936512, 20571760, 23054790, 22864634, 20381150, 21340456
- KRT6B (keratin 6B): PMID 21340456, 23664766, 21826381, 20965545, 23085468, 23078749

Compound: HEPTACHLOR EPOXIDE
